Organism: Homo sapiens
Source: Probes & Drugs

Targets (29):
- BLM (BLM RecQ like helicase): biochemical pActivity 4.4
- CYP3A4 (cytochrome P450 family 3 subfamily A member 4): biochemical pActivity 4.5
- EPHA2 (EPH receptor A2): biochemical pActivity 4.24; cellular pActivity 4.3
- HIF1A (hypoxia inducible factor 1 subunit alpha): biochemical pActivity 4.3
- NR1I2 (nuclear receptor subfamily 1 group I member 2): agonist; biochemical pActivity 5.05
- ST3GAL1 (ST3 beta-galactoside alpha-2,3-sialyltransferase 1): biochemical pActivity 4.68
- HSD17B10 (hydroxysteroid 17-beta dehydrogenase 10): biochemical pActivity 4.4
- USP2 (ubiquitin specific peptidase 2): biochemical pActivity 4.5
- HSPD1 (heat shock protein family D (Hsp60) member 1): biochemical pActivity 5.0
- TDP1 (tyrosyl-DNA phosphodiesterase 1): biochemical pActivity 4.35
- FFP: biochemical pActivity 4.55
- HSPE1 (heat shock protein family E (Hsp10) member 1): biochemical pActivity 5.0
- TSHR (thyroid stimulating hormone receptor): biochemical pActivity 4.4
- VDR (vitamin D receptor): agonist; biochemical pActivity 5.1; cellular pActivity 5.0
- CTDSP1 (CTD small phosphatase 1): biochemical pActivity 5.32
- TP53 (tumor protein p53): biochemical pActivity 4.82
- GROL: biochemical pActivity 4.52
- GROS: biochemical pActivity 4.52
- ST3GAL3 (ST3 beta-galactoside alpha-2,3-sialyltransferase 3): biochemical pActivity 4.68
- CASP7 (caspase 7): biochemical pActivity 4.9
- NAPEPLD (N-acyl phosphatidylethanolamine phospholipase D): biochemical pActivity 4.17
- PTPN2 (protein tyrosine phosphatase non-receptor type 2): biochemical pActivity 4.95
- MDM4 (MDM4 regulator of p53): biochemical pActivity 4.82
- MAPK1 (mitogen-activated protein kinase 1): biochemical pActivity 4.4
- MAPT (microtubule associated protein tau): biochemical pActivity 4.85
- NR1H4 (nuclear receptor subfamily 1 group H member 4): biochemical pActivity 7.74; cellular pActivity 4.94
- PTPN1 (protein tyrosine phosphatase non-receptor type 1): biochemical pActivity 5.02
- FBXO3 (F-box protein 3): biochemical pActivity 4.8
- GPBAR1 (G protein-coupled bile acid receptor 1): agonist; biochemical pActivity 7.5; cellular pActivity 6.2

Compound: LITHOCHOLIC ACID
